Organism: Mus musculus
Source: miEAA, GO Annotations indirect mature

microRNAs (3):
mmu-miR-92a-3p mmu-miR-17-5p mmu-miR-20a-5p

microRNA set: sinoatrial valve development (GO:0003172)
